GO term: deNEDDylase activity
Species: Mus musculus
Database: Gene Ontology annotations
Description: An isopeptidase activity that cleaves NEDD8 from a target protein to which it is conjugated.
Identifier: GO:0019784
Synonyms: NEDD8-specific protease activity
Parent terms: is a ubiquitin-like protein peptidase activity
Child terms with annotated genes: cysteine-type deNEDDylase activity (2)
Aspect: molecular function
Evidence codes: IBA biological aspect of ancestor; IEA electronic annotation; ISO sequence orthology; ISS sequence or structural similarity

Genes annotated directly (4):
- Cops5 (COP9 signalosome subunit 5): enables, IBA
- Otub1 (OTU domain, ubiquitin aldehyde binding 1): enables, ISS; IEA; ISO
- Senp8 (SUMO peptidase family member, NEDD8 specific): enables, IEA; IBA; ISO PMID:12730221; ISO PMID:12759363
- Usp21 (ubiquitin specific peptidase 21): enables, ISS; ISO

Further genes annotated to more specific terms (2):
Uchl3 Uchl4
